Defective CYP26C1 causes Focal facial dermal dysplasia 4 (FFDD4)
Homo sapiens, Harmonizome dataset Reactome Pathways

Set type: pathway
Association: protein-pathway associations from curated pathways
Measurement: association by literature curation

Genes (78):
ACSS1, ACSS2, ADH1A, ADH1B, ADH1C, ADH4, ADH6, ADH7, ALDH1A1, ALDH2, CYP11A1, CYP11B1, CYP11B2, CYP17A1, CYP19A1, CYP1A1, CYP1A2, CYP1B1, CYP21A2, CYP24A1, CYP26A1, CYP26B1, CYP26C1, CYP27A1, CYP27B1,
CYP2A13, CYP2A6, CYP2A7, CYP2B6, CYP2C18, CYP2C19, CYP2C8, CYP2C9, CYP2D6, CYP2E1, CYP2F1, CYP2J2, CYP2R1, CYP2S1, CYP2U1, CYP2W1, CYP39A1, CYP3A4, CYP3A43, CYP3A5, CYP3A7, CYP46A1, CYP4A11, CYP4A22, CYP4B1,
CYP4F11, CYP4F12, CYP4F2, CYP4F22, CYP4F3, CYP4F8, CYP51A1, CYP7A1, CYP7B1, CYP8B1, FDX1, FDX2, FDXR, FMO1, FMO2, FMO3, MAOA, MAOB, NCOA1, NCOA2, NR1H4, PAOX, POMC, PTGIS, PTGS1,
RXRA, SMOX, TBXAS1
